Transcription factor: EBF1 (EBF transcription factor 1) (part 1 of 4)
Species: Homo sapiens
Database: UniBind robust binding sites
Method: ChIP-seq peaks with a well-placed motif match, within 1000 bases of a transcription start site; from most of the collection's experiments

Genes with a site, most supported first (10354):
ENSG00000272438, ISG15, KCNAB2, SLC2A5, H6PD, TMEM274P, CLIC4, TMEM50A, PIGV, TENT5B, YTHDF2, ENSG00000277916, S100PBP, YARS1, STK40, OSCP1, AIRIM, ERMAP, SVBP, ENSG00000288955, LINC01144, PIK3R3, KTI12, AL445685.1, ENSG00000285839,
IFT25, LRRC42, PGM1, SLC35D1, GADD45A, SH3GLB1, CLCA4-AS1, PKN2, PKN2-AS1, LRRC8B, AL596214.1, DIPK1A, ENSG00000289544, TAF13, CFAP276, CYB561D1, GSTM4, CSF1, STRIP1, LOC105378895, WDR77, ATP5PB, RHOC, TENT5C, TENT5C-DT,
WDR3, GDAP2, AC243547.2, FALEC, RN7SL600P, RN7SL444P, S100A3, S100A4, ENSG00000289935, DENND4B, MPZ, FCRLA, DUSP12, POGK, TIPRL, KIFAP3, RABGAP1L, GLUL, LAMC1, BRINP3, BRINP3-DT, CDC73, DSTYK, DEGS1, LBR,
ITPKB-IT1, LOC124904530, DISC1, COA6, COA6-AS1, LGALS8, LGALS8-AS1, CATSPERE, DRC8, ENSG00000272195, ZNF496, ZNF496-DT, ENSG00000289728, WDR37, IDI1, VIM, MAP3K8, ENSG00000289874, ZNF438, AL359546.1, ZEB1, ZEB1-AS1, LOC124906892, MAPK8, TMEM273,
SGMS1, ENSG00000226200, ADO, CHST3, P4HA1, PPP3CB, PPP3CB-AS1, ENSG00000272734, ATAD1, CFL1P1, IDE, KIF11, SCD, ENSG00000231188, HPS6, CNNM2, LOC107984265, MXI1, GPAM, NHLRC2, DCLRE1A, FAM204A, LINC00867, CYP2E1, CD81,
ENSG00000290651, TPP1, AC091564.6, AC107884.2, ZNF143, ZNF143-AS1, ENSG00000289518, LINC02709, AMPD3, NAV2, PAX6, ENSG00000255267, LINC02716, CRY2, AP002893.1, TIMM10, ZFP91, LINC02739, ENSG00000255139, AP000777.1, FADS2, FTH1, ENSG00000279491, BSCL2, SLC3A2,
SNHG1, SNORD25, SNORD27, SNORD26, ATL3, RTN3, VEGFB, AP001453.1, AP003774.1, BATF2, CAPN1, CAPN1-AS1, SLC25A45, ZNRD2, ENSG00000260233, AP006287.2, PACS1, RBM4, ANKRD13D, AP001885.2, ENSG00000285693, P2RY6, ARHGEF17, UVRAG, PCF11,
PICALM, RAB38, NAALAD2, CEP126, BIRC2, ENSG00000288833, FDX1, SIDT2, MCAM, TBCEL, SORL1, JHY, CDON, TIRAP, PLEKHG6, NECAP1, ENSG00000279865, YBX3, ITPR2, AC009464.1, RAPGEF3, SLC48A1, ENSG00000269514, TUBA1C, ENSG00000258101,
SMARCD1, LIMA1, BAZ2A, LOC124902947, DDIT3, MIR616, LOC128125814, SRGAP1, CEP83, CEP83-DT, APAF1, IKBIP, CHPT1, HCFC2, GLT8D2, ALDH1L2, WASHC4, CKAP4, CRY1, AC078929.1, PPTC7, NAA25, MLEC, SNRNP35, ZNF605,
LOC124903064, ENSG00000260131, SKA3, MRPL57, MICU2, MTMR6, RPL21, ENSG00000234772, ENSG00000275294, POMP, ENSG00000289569, SPART-AS1, SUPT20H, WBP4, NAA16, TPT1, ENSG00000170919, RB1, RB1-DT, SPRY2, NAXD, NAXD-AS1, PARP2, AL355075.4, RPPH1,
TRAJ57, TRAJ56, ENSG00000280129, HOMEZ, TM9SF1, ENSG00000288820, NFATC4, BAZ1A-AS1, BAZ1A, PRPF39, PRPF39-DT, KLHDC2, ENSG00000214900, TXNDC16, GPR137C, PCNX4, PCNX4-DT, DHRS7, PPM1A, MTHFD1, ENSG00000234911, MAX, GPHN, AL359232.1, SUSD6,
DCAF4, ENSG00000133961, ACOT4, ENSG00000288797, PNMA1, FCF1, AREL1, DLST, TTC8, GLRX5, SNHG10, SCARNA13, AK7, WARS1, WDR25, TNFAIP2, ENSG00000289917, ENSG00000259717, CRIP1, ENSG00000257341, KNL1, OIP5-AS1, MAPKBP1, AC073657.1, ZNF106,
STARD9, SERF2, SECISBP2L, CSNK1G1, SPG21, AC013553.3, ARIH1, ENSG00000261423, CCDC33, CSK, ULK3, ETFA, TSPAN3, LOC105370906, WDR93, PEX11A, ZNF710, SEMA4B, PRC1, CCDC154, AL031600.3, TEDC2-AS1, LINC01569, UBALD1, UBN1,
GLYR1, ALG1, TXNDC11, USP31, PALB2, DCTN5, CLN3, ENSG00000261832, RABEP2, QPRT, ENSG00000238045, PRRT2, ENSG00000280893, PAGR1, ENSG00000281348, HIRIP3, INO80E, ZNF48, ENSG00000288983, PRR14, N4BP1, ENSG00000289119, CIAPIN1, COQ9, DOK4,
CCDC102A, GOT2, ENSG00000245768, MPHOSPH6, ENSG00000261029, DRC4, SMG6, MNT, ZZEF1, CYB5D2, ARRB2, CAMTA2, AC004771.3, NUP88, RPAIN, SLC16A11, ELP5, CTDNEP1, ENSG00000288748, ENSG00000288929, MIR4521, TMEM220, TMEM220-AS1, ENSG00000285220, PRPSAP2,
ALDH3A2, LINC03146, POLDIP2, VMA12, ENSG00000258924, TLCD1, ZNF207, MIR632, RAD51D, ENSG00000265460, RARA, ACLY, STAT5A, STAT5B, NAGLU, ENSG00000266929, HSD17B1-AS1, PTGES3L-AARSD1, RUNDC1, PTGES3L, GPATCH8, NMT1, DCAKD, SPAG9, VMP1,
PTRH2, GH1, ABCA5, RECQL5, SAP30BP, MRPL38, SEC14L1, SEPTIN9, TNRC6C, IL40, SLC26A11, SGSH, CEP76, PSMG2, NPC1, GALNT1, POLI, ENSG00000277324, NEDD4L, PHLPP1, VPS4B, ENSG00000286186, TXNL4A, AC090360.1, RBFA,
FSTL3, ABCA7, REEP6, PCSK4, GADD45B, ZNF555, CHAF1A, DPP9, RFX2, INSR, TIMM44, AC010336.8, DNM2, MIR638, LDLR, RNASEH2A, CALR, TRMT1, NACC1, ENSG00000266913, TMEM38A, PIK3R2, ENSG00000268173, SLC25A42, NUDT19,
ENSG00000267475, FFAR2, PLEKHG2, DYRK1B, NUMBL, ZNF45, EML2, QPCTL, SNRPD2, FBXO46, NPAS1, C5AR1, SYNGR4, TMEM143, BAX, AC011450.1, PIH1D1, RPL13A, RPS11, PRMT1, IL4I1, ATF5, NUP62, ZNF701, U2AF2,
ZSCAN5A, ZSCAN5A-AS1, ZNF584, ENSG00000232098, TMEM18, TMEM18-DT, CYRIA, RAB10, SELENOI, ADGRF3, EIF2B4, SNX17, SRBD1, CRIPT, PIGF, TTC7A, MCFD2, PPP1R21, ENSG00000272663, RTN4, PAPOLG, UGP2, ENSG00000289943, SPRED2, GFPT1,
MXD1, LINC01816, C2orf42, TET3, AC073046.1, PCGF1, STEAP3, TMEM37, EPB41L5, GYPC, NMI, C2orf69, LOC101927687, CFLAR, IDH1, IDH1-AS1, KANSL1L, AC006994.2, NHEJ1, TUBA4A, AGFG1, HDLBP, SEPTIN2, DNAAF9, ENSG00000288577,
RIN2, ENTPD6, TTLL9, PXMP4, RBM39, ENSG00000289872, DHX35, ENSG00000261431, AL023803.3, L3MBTL1, TOX2, PKIG, SDC4, CTSA, NEURL2, NCOA3, PPP1R3D, FAM217B, AL355803.1, RGS19, IFNAR2, IFNAR2-IL10RB, RCAN1, ADARB1, YDJC,
IGLVV-66, PITPNB, TTC28-AS1, ENSG00000277460, THOC5, PISD, TOM1, AL008635.1, GGA1, TRIOBP, MICALL1, POLR2F-AS1, ACO2, CYB5R3, PACSIN2, TSPO, EFCAB6, EFCAB6-DT, AL008718.2, SIRAL2, TTC38, LINC02925, BHLHE40, MTMR14, CHCHD4,
TMEM43, UBE2E2, UBE2E2-DT, LRRFIP2, ENSG00000290046, TMEM42, MIR564, TREX1, MIR5193, TRAIP, AC096920.1, ARHGEF3, AC097358.2, DENND6A, DENND6A-DT, CFAP20DC, ENSG00000243295, LINC00877, PPP4R2, GBE1, DCBLD2, AC091212.1, NIT2, TMEM45A, CIP2A,
DZIP3, AC093010.2, AC092468.1, GSK3B, GSK3B-DT, FAIM, MRPS22, RASA2, PLS1, GYG1, TIPARP, LINC00886, CCNL1, PHC3, ZNF639, MCCC1, KLHL24, AP2M1, LIPH, LINC02026, TFRC, NSD2, FAM86EP, ENSG00000253917, TBC1D14,
AC097382.3, STIM2, COMMD8, LOC107986277, AC104066.4, MAPK10, PTPN13, TIGD2, STPG2, CASP6, FGF2, HSPA4L, TBC1D9, ENSG00000273472, RNF150, SH3RF1, CLCN3, AGA, CCT5, ATPSCKMT, TRIO, MTMR12, CPLANE1, CPLANE1-AS1, FBXO4,
PELO-AS1, IL6ST, IL6ST-DT, MIER3, AC010280.1, AC093523.1, SLC30A5, CERT1, POLK, ENSG00000249372, GLRX, LNPEP, AC009126.1, Y_RNA, PAM, ZNF608, LINC02863, TH2LCRR, TCF7, PPP2CA, MIR3661, ENSG00000270177, ENSG00000272772, ENSG00000289267, CYSTM1,
DIAPH1, RNF14, ATP6V1G1P5, GALNT10, PWWP2A, DUSP1, LOC105377730, KIAA1191, RACK1, SNORD95, LYRM4-AS1, RREB1, RNU6-1114P, TRIM38, BTN2A1, ZKSCAN8, UQCC2, BRPF3, ENSG00000246982, TFEB, CRIP3, FAM135A, FAM135A-AS1, CGAS, SNHG5,
ZNF292, MIR2113HG, FBXL4, SNX3, ENSG00000286562, CD164, AL359711.2, GPR6, FYN, FYN-DT, FAM184A, TBPL1, AHI1, AHI1-DT, TNFAIP3, SHPRH, GINM1, MIR3692, DYNLT1, ENSG00000226032, MAP3K4, MAP3K4-AS1, ENSG00000231654, LFNG, TTYH3,
ZDHHC4, HNRNPA2B1, CBX3, ELMO1, RALA, AC004837.4, ENSG00000188185, CCM2, UPP1, CCDC146, ENSG00000214439, ENSG00000291121, PTPN12, ELAPOR2, AC002456.1, FZD1, SAMD9, SH2B2, ENSG00000228393, SYPL1, HBP1, AHCYL2, LINC-PINT, MKLN1, CHCHD3,
RNU6-92P, CREB3L2, LUC7L2, FMC1, FMC1-LUC7L2, KRABD3, LMBR1, FAM86B3P, PRAG1, NEIL2, CTSB, R3HCC1, NKX3-1, LINC03042, PLEKHA2, ZC2HC1A, ENSG00000286675, IL7, ENSG00000285744, PAG1, UBR5, RAD21, RAD21-AS1, TRIB1, DENND3,
DENND3-AS1, TSNARE1, GLI4, PLEC, HSF1, BOP1, KANK1, SLC1A1, RIC1, INCR1, MIR31HG, ENSG00000235108, B4GALT1, B4GALT1-AS1, UBAP2, RN7SKP114, ENSG00000288949, IL11RA, ATOSB, CREB3, TLN1, MIR6853, SHB, ENSG00000255872, NMRK1,
OSTF1, NAA35, LOC124900285, BX470209.2, SEC61B, ALG2, RGS3, AKNA, ATP6V1G1, DELEC1, CNTRL, ZBTB26, RNU4-82P, CRAT, PTPA, AL161785.2, RN7SL328P, CACFD1, SLC2A6, STS, PUDP, MIR4767, POLA1, KRABD4, ZNF674-AS1,
ZNF674, WDR13, HUWE1, SPIN4, EDA2R, DIAPH2, TBC1D8B, RIPPLY1, UPF3B, SLC9A6, CD99L2, ARHGAP4, LAGE3, VBP1, PLEKHN1, MIR429, AL390719.2, TNFRSF18, AL162741.1, AURKAIP1, CCNL2, MRPL20-AS1, ANKRD65, ATAD3A, ENSG00000269737,
NADK, FAAP20, ENSG00000269896, PEX10, ACOT7, PLEKHG5, PIK3CD, PIK3CD-AS1, MFN2, AL096840.2, KAZN, TMEM51, CTRC, AL355994.3, CPLANE2, SZRD1, PADI2, RCC2, ENSG00000290096, MUL1, ECE1, ECE1-AS1, KDM1A, TEX46, ZNF436,
ZNF436-AS1, ENSG00000215905, IFNLR1, RUNX3, MIR4425, PAQR7, RPS6KA1, ENSG00000289452, ARID1A, ENSG00000290006, AL512408.1, GPATCH3, TMEM222, LOC105376892, FAM76A, AL020997.5, EYA3, PTAFR, PHACTR4, AL137857.1, ENSG00000284543, CCDC28B, LCK, LOC100128093, TEKT2,
ADPRS, YRDC, C1orf122, RRAGC, RRAGC-DT, NFYC, ENSG00000272145, AC119677.1, AC093151.8, ATP6V0CP4, CDC20, CDC20-DT, KDM4A, ENSG00000284989, ENSG00000236200, RNU5D-1, NSUN4, ENSG00000271355, ENSG00000291246, OSBPL9, BTF3L4, TUT4, AC096536.3, USP24, LINC01767,
ENSG00000237352, FGGY, HSD52, AK4, DNAI4, MIER1, ENSG00000289394, LRRC7, AC135803.1, CTBS, ENSG00000284882, MCOLN2, ENSG00000226394, ZNF644, RN7SL653P, GFI1, LOC124904219, BCAR3, CNN3, DPYD, SLC71A1, ENSG00000288826, RTCA, ENSG00000224616, S1PR1,
MIR7852, EEIG2, PRPF38B, ENSG00000290126, PSRC1, GNAI3, ENSG00000290117, AMPD2, AHCYL1, CD53, CEPT1, DRAM2, DENND2D, DDX20, LOC101928718, CTTNBP2NL, RPS15P1, TRIM33, MIR548AC, NBPF20, NUDT17, ANKRD35, LIX1L, VPS45, ENSG00000285184,
ARNT, PSMD4, RFX5, RFX5-AS1, C2CD4D, THEM4, S100A2, ATP8B2, UBE2Q1, KCNN3, EFNA3, SEMA4A, SLC25A44, MEF2D, AIM2, TAGLN2, PEA15, SLAMF1, CD48, ENSG00000275801, AL592295.4, AL592295.5, MPC2, DCAF6, SFT2D2,
SELL, ENSG00000288139, FMO6P, ZBTB37, GAS5, RABGAP1L-AS1, COP1, ENSG00000236021, XPR1, LINC01686, NCF2, ENSG00000289099, NIBAN1, LOC107985241, IGFN1, ENSG00000286600, TNNI1, CSRP1, MIR5191, LINC01353, ENSG00000288925, PLEKHA6, CDK18, RNU6-418P, AC244034.2,
ENSG00000271680, CD55, ENSG00000203709, ENSG00000289071, MIR205HG, LPGAT1, LPGAT1-AS1, BATF3, NSL1, TATDN3, ENSG00000232809, LYPLAL1, ENSG00000227925, AL513314.1, MIA3, BROX, AIDA, LOC105372984, LIN9, ENSG00000236244, AL160408.2, ENSG00000289377, LNCATV, ENSG00000258082, EDARADD,
MTR, TFB2M, CNST, ENSG00000226191, ENSG00000289367, LARP4B, ADARB2, ENSG00000229672, TASOR2, FBH1, ANKRD16, IL15RA, PFKFB3, PFKFB3-AS1, LINC02642, CAMK1D, PHYH, STAM, STAM-DT, ARL5B, MLLT10, ENSG00000279631, AL158211.3, MSRB2, KIAA1217,
APBB1IP, ACBD5, MPP7, ENSG00000282996, LOC105376479, ITGB1-DT, ZNF33A, SNORD3J, ENSG00000230555, ZNF22-AS1, ZNF22, AC068898.2, AC068898.1, WDFY4, MIR548F1, NRBF2, TACR2, ENSG00000280401, ENSG00000289592, NUDT13, SYNPO2L, TSPAN14, ENSG00000226659, SH2D4B, GPR15LG,
LDB3, RNU1-19P, MMRN2, ENSG00000271880, AL136982.7, FAS, IFIT3, IFIT5, PAWRP1, CC2D2B, ENTPD1-AS1, BLNK, TLL2, PIK3AP1, LCOR, AVPI1, SLC25A28, ENSG00000260475, COX15, CUTC, ENSG00000285932, ERLIN1, CUEDC2, C10orf95, C10orf95-AS1,
SUFU, ARL3, SFXN2, ENSG00000166272, AS3MT, SHOC2, BBIP1, CASP7, ABLIM1, EIF3A, ENSG00000289126, BUB3, BX469938.1, FAM53B-AS1, EEF1AKMT2, ENSG00000258539, IFITM1, IFITM3, AC136475.5, CRACR2B, TNNI2, RHOG, STIM1, RRM1, TRIM22,
OR52N2, CNGA4, SYT9-AS1, PPFIBP2, DENND2B, TMEM9B, ENSG00000254860, WEE1, CTR9, ENSG00000289976, KC877392.1, AC013762.1, CALCP, RPS13, ZDHHC13, ENSG00000171714, ARL14EP, ARL14EP-DT, LOC124902847, AL078612.1, HIPK3, CD59, ENSG00000284969, FBXO3, LINC02722,
PDHX, APIP, TTC17, AC087276.2, HSD17B12, AC010768.2, RPL34P22, PEX16, CREB3L1, CKAP5, LRP4-AS1, DDB2, CELF1, CTNND1, LPXN, ENSG00000255073, FAM111B, MPEG1, AP002358.1, OSBP, MS4A7, MS4A14, MS4A1, VPS37C, CYB561A3,
MYRF-AS1, FADS1, SCGB2A1, MTA2, ROM1, EML3, UBXN1, FERMT3, CCDC88B, RPS6KA4, NRXN2, RASGRP2, MAP4K2, SNX15, NEAT1, MIR612, ENSG00000275948, SIPA1, BANF1, EIF1AD, SF3B2, RIN1, PELI3, POLD4, AP003419.2,
PTPRCAP, GSTP1, ENSG00000231793, ALDH3B1, AP007216.1, CTTN, ENSG00000246889, SHANK2, ATG16L2, ENSG00000256189, KCNE3, RPS3, SNORD15A, AP002815.1, LRRC32-AS1, AP001189.3, AP001189.4, CLNS1A, RSF1, AAMDC, PRCP, RAB30, CCDC90B, ENSG00000255234, SESN3,
ENSG00000245552, CEP57, MIR1260B, ANGPTL5, CFAP300, ENSG00000281655, CASP5, RDX, POU2AF1, AP000907.2, LINC02703, FXYD2, IL10RA, JAML, ENSG00000255121, HSPA8, AP000926.2, ZNF202, ENSG00000290080, ESAM-AS1, STT3A, ENSG00000149557, RPUSD4, SIRAL1, ENSG00000254607,
FLI1, KCNJ1, KCNJ5-AS1, APLP2, MIR4697, ACAD8, THYN1, KDM5A, CCDC77, NINJ2, NINJ2-AS1, WNK1, RAD52, WNT5B, ENSG00000287698, ENSG00000243507, CRACR2A, ENSG00000283138, ENSG00000242444, TIGAR, ENSG00000272921, KCNA6-AS1, LPAR5, LPCAT3, SLC2A14,
M6PR, GABARAPL1, KLRK1-AS1, LINC02366, CDKN1B, FAM234B, MIR920, IRAG2, AC022509.4, ENSG00000255968, MED21, C12orf71, ENSG00000271418, AC092747.1, PPFIBP1, LINC02387, AMN1, AMN1-AS1, DNM1L, KIF21A, LRRK2, LINC01779, ENSG00000273015, ENDOU, AC121338.1,
RHEBL1, TMBIM6, LINC02395, AQP6, SLC11A2, LETMD1, BIN2, AC068987.2, ACVR1B, NR4A1, AC025259.1, KRT85, KRT8, ATF7, ATF7-NPFF, CALCOCO1, BLOC1S1, ENSG00000258311, RNF41, COQ10A, CS, ENSG00000257303, PAN2, MBD6, ENSG00000287908,
CYP27B1, TMBIM4, ENSG00000228144, IFNG-AS1, ENSG00000251301, NUP107, LOC100507250, MYRFL, CNOT2, PRANCR, KCNMB4, LINC02391, MRPL42, PLXNC1, ELK3, CDK17, RPL9P24, ENSG00000257994, NT5DC3, ENSG00000257327, HSP90B1, TTC41P, MIR3652, TXNRD1, CHST11,
TCP11L2, PRDM4-AS1, SELPLG, ANKRD13A, VPS29, RAD9B, ENSG00000278993, TCTN1, DTX1, AC009731.1, MAP1LC3B2, VSIG10, HSPB8, PXN, P2RX7, PSMD9, ENSG00000256950, AC069503.4, ABCB9, CCDC92, ZNF664, ENSG00000274874, NCOR2, RIMBP2, ENSG00000222438,
ANKLE2, ENSG00000238132, ZMYM5, AL355001.2, ZDHHC20, SLC7A1, ENSG00000122043, ENSG00000232117, ALOX5AP, TEX26-AS2, HSPH1, N4BP2L1, AL161891.1, SPART, ALG5, EXOSC8, MED4, RCBTB2, AL157813.1, ENSG00000289900, RNASEH2B, INTS6, RPS4XP16, INTS6-AS1, AL442067.1,
FARP1, F7, RPS26P9, EDDM3B, ZNF219, TRAV22, TRDV2, TRD-AS1, TRAJ59, TRAJ60, TRAJ58, TRAJ50, TRAJ49, TRAJ47, TRAJ35, TRAJ34, TRAJ32, TRAJ28, TRAJ27, TRAJ22, TRAJ19, TRAJ18, TRAJ8, TRAJ7, SLC7A7,
AJUBA, C14orf93, PABPN1, PCK2, NRL, DCAF11, GMPR2, NEDD8, NEDD8-MDP1, CBLN3, COCH, EGLN3, SNX6, CFL2, RPL23AP70, NFKBIA, RALGAPA1, BRMS1L, AL162311.3, AL133304.2, MIA2, MIA2-AS1, DORIP1, ENSG00000258633, LRR1,
RPS29, ATL1, NIN, FRMD6, ENSG00000258537, RNU6-301P, RTRAF, SAMD4A, MAPK1IP1L, LGALS3, AP5M1, EXOC5, MNAT1, HIF1A-AS3, AL139022.2, LINC02324, AL355076.2, MIR4708, TMEM229B, ENSG00000258623, AL133313.1, ENSG00000287913, DCAF5, PLEKHD1, AL157996.2,
TTC9, SIPA1L1, MIR4505, PTGR2, ENSG00000258653, ACYP1, ZC2HC1C, BATF, AC007686.4, IRF2BPL, AC007686.3, LINC02288, TMED8, SAMD15, AHSA1, VIPAS39, ENSG00000258668, NRXN3, TSHR, ENSG00000258675, SPATA7, GPR68, AL135818.1, ENSG00000258446, CCDC88C-DT,
ATXN3, LGMN, SYNE3, SYNE3-AS1, AL137786.3, RN7SKP92, RCOR1, AL132801.1, CDC42BPB, MIR4710, PACS2, BRF1, DPH6, DPH6-DT, LINC01852, RASGRP1, ENSG00000259409, BMF, CCDC9B, C15orf62, OIP5, NUSAP1, LTK, PLA2G4D, ELL3,
MIR1282, CTDSPL2, ENSG00000259595, SHF, GATM, AC025580.3, BLOC1S6, ENSG00000260170, TRPM7, LOC128092252, ENSG00000270378, DMXL2, MAPK6, MAPK6-DT, AC023906.3, RSL24D1, LINC03065, C2CD4A, LACTB, USP3, DENND4A, C15orf61, IQCH-AS1, ENSG00000289525, LINC02205,
THSD4, CT62, ENSG00000259781, STRA6, MIR4513, ENSG00000261606, SCAMP2, SNUPN, ENSG00000260235, FBXO22, AC104758.2, EFL1, CPEB1-AS1, ENSG00000228141, UBE2Q2P1, LINC00933, ENSG00000291028, MFGE8, POLG, POLG-DT, NGRN, ENSG00000275674, LINC01585, FURIN, CHD2,
MIR3175, NR2F2-AS1, TM2D3, ENSG00000289028, ENSG00000260803, WDR90, ENSG00000228201, ECI1-AS1, HCFC1R1, THOC6, NAGPA, EEF2KMT, AC026458.2, CARHSP1, ENSG00000285543, AC133065.1, SOCS1, LITAF, ENSG00000262420, MIR193BHG, MIR193B, ARL6IP1, ENSG00000260342, AF001550.1, UQCRC2,
AC092119.2, AC099482.2, UBFD1, EARS2, PLK1, IL21R, APOBR, SGF29, AC020765.2, AC145285.6, AC133550.2, CD19, NFATC2IP, C16orf54, AC009133.3, ALDOA, AC093512.1, SEPTIN1, ITGAL, ZNF785, AC093249.2, ORAI3, ZNF668, PRSS8, ENSG00000289930,
TGFB1I1, ENSG00000280132, ZNF267, ORC6, MYLK3, NETO2, ADCY7, SNX20, NOD2, ENSG00000288801, OGFOD1, NUDT21, MT2A, AC026461.3, HERPUD1, AC012181.1, PLLP, CCL22, CX3CL1, KIFC3, CNOT1, ENSG00000260851, PHAF1, CENPT, NUTF2,
SLC12A4, DPEP2, AC020978.6, ENSG00000279621, SMPD3, AC099521.3, AARS1, DDX19B, CMTR2, LOC102723786, AP1G1, ENSG00000279591, VN2R10P, NUDT7, DYNLRB2, ENSG00000259867, CMC2, GCSH, ENSG00000260643, ENSG00000284512, MBTPS1, ENSG00000260018, ZDHHC7, AC092275.1, AC018695.8,
IRF8, AC135012.1, KLHDC4, CYBA, SNAI3, CBFA2T3, AC135782.2, AC135782.3, CPNE7, DBNDD1, MYO1C, MIR212, MIR132, ENSG00000278941, SGSM2, TSR1, ENSG00000289388, TRPV3, GP1BA, ZFP3, ZFP3-DT, ZNF232, ZNF232-AS1, AC087500.2, DLG4,
ACADVL, ENSG00000224647, ACAP1, KCTD11, ZBTB4, ENSG00000181222, ENSG00000279152, PFAS, PIK3R6, PIK3R5, AC005323.1, ADPRM, TRPV2, LINC03227, LINC02090, FLCN, ENSG00000264187, AC055811.3, LOC124904114, MAP2K3, RPS7P1, UNC119, PIGS, RAB34, AC010761.6,
NEK8, TRAF4, AC010761.2, FAM222B, ENSG00000264138, AC024267.3, FLOT2, AC024267.6, SSH2, AC023389.1, AC011840.3, ENSG00000279431, RFFL, MED1, ZPBP2, ENSG00000287644, RARA-AS1, CCR7, ENSG00000279775, STAT3, ENSG00000280183, AC100793.2, ITGA2B, ENSG00000267121, AC068234.3,
CALCOCO2, ABI3, GNGT2, LOC101927253, TOM1L1, MMD, TMEM100, MIR142HG, TSPOAP1-AS1, RNF43, ENSG00000285897, RNVU1-34, BCAS3, MAP3K3, LIMD2, CD79B, ICAM2, AMZ2P1, RGS9, AMZ2, AC005332.1, PRKAR1A, ENSG00000227036, RPL38, DNAI2,
RNA5SP448, GPRC5C, CD300A, GRIN2C, FDXR, MRPL58, NUP85, GRB2, ENSG00000265342, MYO15B, GALK1, UNC13D, FBF1, TMC6, TMC8, ENSG00000267432, CYTH1, LGALS3BP, C1QTNF1, GAA, EIF4A3, ENSG00000279259, LOC124904076, BAIAP2, SLC25A10,
P4HB, ARHGDIA, SLC16A3, MIR6787, CYBC1, FOXK2, ENOSF1, ENSG00000266397, TGIF1, AC006238.2, AP005120.1, PTPN2, RPS10P27, SS18, RN7SKP44, ENSG00000267583, MIR924HG, ENSG00000279250, SMAD7, DYM, AC105105.1, ALPK2-AS1, RELCH, PIGN, BCL2,
CCDC102B, RTTN, LOC105372180, ZNF236, ZNF236-DT, ENSG00000266844, BSG, AC004449.1, AC004528.1, TMEM259, ENSG00000279753, ARHGAP45, SBNO2, CIRBP, MKNK2, TIMM13, AC092068.2, AC005944.1, GNA15, GNA15-DT, PIAS4, SIRT6, ANKRD24, EBI3, ENSG00000239524,
ENSG00000289543, ENSG00000284490, CD70, RPL7P50, C3, TRIP10, SH2D3A, ARHGEF18, FCER2, CERS4, ZNF317, ANGPTL6, S1PR2, ICAM1, RAVER1, AC114271.1, ICAM3, TYK2, KEAP1, KRI1, QTRT1, AC011472.3, ENSG00000289985, ZNF441, ZNF491,
AC008543.5, ZNF763, ZNF442, ZNF799, ENSG00000268744, SYCE2, MIR5695, DNAJB1, TECR, MIR639, ADGRE3, AKAP8L, WIZ, MIR1470, TPM4, ENSG00000279198, HSH2D, ENSG00000269243, ENSG00000279748, AC008764.7, ENSG00000279977, BABAM1, ENSG00000269307, NIBAN3, FCHO1,
IFI30, PGPEP1, TMEM161A, ENSG00000213999, ZNF254, AC092279.1, LINC00662, LINC02987, AC007795.1, AC008507.2, CEBPG, LSR, ENSG00000288942, U62631.1, DMKN, ZBTB32, APLP1, ENSG00000280194, ALKBH6, ENSG00000248101, LOC101927572, ZNF146, ZNF565, ZFP82, AC092295.1,
ZNF260, ZNF585B, RASGRP4, MAP4K1, EIF3K, FBXO17, ENSG00000268510, DLL3, MAP3K10, AC118344.1, AKT2, ENSG00000279759, PLD3, SERTAD3, SERTAD3-AS1, SHKBP1, TGFB1, TMEM91, CD79A, ZNF574, ENSG00000289115, POU2F2, ENSG00000254887, CEACAM1, ZNF428,
KCNN4, ZNF221, ZNF233, CEACAM19, TOMM40, ENSG00000267282, GEMIN7, AC005757.1, GIPR, HIF3A, SLC1A5, AC008622.2, ZC3H4, PPP1R15A, MIR150, NOSIP, SPIB, MYBPC2, ENSG00000289950, TMEM277P, KLKP1, ETFB, AC008750.5, ENSG00000269388, ZNF432,
AC011468.5, ZNF321P, TMEM150B, ZNF671, ZNF552, ZNF497, ENSG00000252211, ENSG00000268230, ENSG00000269054, ZNF837, GRASLND, LOC100130731, ENSG00000236790, AC092617.1, HPCAL1, ENSG00000270488, AC012456.2, SMC6, GEN1, RDH14, TP53I3, CENPO, PTRHD1, ENSG00000229593, POMC,
LINC01381, AGBL5, AGBL5-AS1, GTF3C2, GTF3C2-AS2, ZNF513, BABAM2, RBKS, AC104695.4, GALNT14, SPAST, CDC42EP3, ENSG00000235848, GALM, ENSG00000227028, MTA3, DYNC2LI1, ENSG00000228481, RHOQ, ATP6V1E2, EPCAM, ENSG00000234690, FBXO11, PSME4, ACYP2,
VRK2, AC068193.1, ENSG00000228590, COMMD1, MDH1, WDPCP, LINC00309, LOC105369167, VTRNA2-2P, EXOC6B, SPR, EMX1, LOC102724482, SUCLG1, ENSG00000289076, RN7SL113P, RNU1-38P, DUSP2, AC012307.1, LOC105373496, ARID5A, ANKRD39, RNU7-96P, UNC50, COA5,
ENSG00000235319, LIMS1, SH3RF3, ENSG00000259863, AC108463.2, AC067960.1, ENSG00000279721, MAP3K2, MAP3K2-DT, ENSG00000229758, LINC03124, RAB3GAP1, R3HDM1, ZRANB3, MIR128-1, DARS1, DARS1-AS1, CXCR4, LOC105373682, AC104777.2, CYTIP, ACVR1C, MARCHF7, AC009961.1, LY75,
LY75-CD302, DPP4, STK39, SLC25A12, SP3, ENSG00000289296, OLA1, GPR155, WIPF1, ATF2, MIR933, AC096649.1, ENSG00000237380, MTX2, PLEKHA3, ITGA4, ITPRID2, ANKAR, AKAP19, STAT4, CFLAR-AS1, CASP8, ALS2, CYP20A1, ENSG00000289294,
ABI2, AC080075.1, ENSG00000227946, ZDBF2, CREB1, ENSG00000223725, METTL21A, CCNYL1, LOC105373854, IKZF2, SPAG16, ENSG00000196096, ENSG00000233143, GPBAR1, PNKD, TMBIM1, ABCB6, DNAJB2, LOC105373888, ENSG00000231802, SGPP2, ACSL3, DOCK10, MFF, MFF-DT,
AC064853.1, AC017104.1, COPS7B, ACKR3, AC084030.1, MIR4269, NDUFA10, SDCBP2, ZNF343, ENSG00000256566, ENSG00000241690, C20orf141, MRPS26, ITPA, ENSG00000289494, AL031670.1, RPL21P2, RASSF2, GPCPD1, PCSK2, AL359511.3, ENSG00000212555, RN7SL690P, LINC00237, RPS15AP1,
HM13-AS1, COX4I2, DUSP15, POFUT1, PLAGL2, AL121583.1, NOL4L, ENSG00000286311, EIF2S2, AHCY, RAB5IF, AL109614.1, TGM2, LOC124904975, SNORA71E, RN7SL116P, MYBL2, JPH2, ADA, YWHAB, AL008725.1, DBNDD2, CD40, ENSG00000283757, ENSG00000224565,
AL121888.2, LINC00494, PREX1, B4GALT5, SLC9A8, AL161937.1, LINC01275, LINC01270, PTPN1, RIPOR3, RIPOR3-AS1, ADNP, ADNP-AS1, ZFP64, ZNF217, RTF2, PMEPA1, NKILA, LINC01711, TCFL5, DIDO1, ENSG00000272259, NKAIN4, ARFGAP1, PTK6,
FNDC11, UCKL1, PRPF6, C20orf204, TCEA2, MIR6813, HSPA13, MIR155HG, MIR155, CYYR1-AS1, USP16, AF129075.2, CLIC6, CLDN14, AP000696.2, DSCR9, MX2, MX1, PDE9A, AATBC, RNU6-859P, ENSG00000288593, PFKL, ITGB2, ITGB2-AS1,
AL844908.2, AP001469.3, HSFY1P1, ADA2, BID, AC016026.2, SLC25A1, UFD1-AS1, C22orf39, UFD1, CDC45, SMPD4P1, ENSG00000284130, RNA5SP493, ENSG00000249333, ENSG00000228161, IGLV8-61, ENSG00000233720, ENSG00000227710, IGLV6-57, IGLV3-12, ENSG00000231392, IGLV3-9, ENSG00000289120, IGLV3-6,
LOC124905170, BCR, BCRP8, GUSBP11, ENSG00000290440, ADORA2A, GRK3, GRK3-AS1, TPST2, Z93930.2, SNORD125, ENSG00000280968, NF2, SF3A1, CCDC157, PES1, SLC35E4, PATZ1, ENSG00000213888, FBXO7, APOL6, AL022313.3, CSF2RB, IL2RB, PLA2G6,
MAFF, APOBEC3H, GRAP2, PHF5A, DESI1, XRCC6, MIR378I, SMIM45, NFAM1, LOC101927344, A4GALT, PARVB, LOC730668, ENSG00000289160, TBC1D22A, TRCR1, TTLL8, KLHDC7B, BHLHE40-AS1, LMCD1, GHRL, MKRN2, TMEM40, AC034198.2, RPL32,
SNORA7A, IQSEC1, ENSG00000249786, AC090953.2, ENSG00000231304, TOP2B, MIR4442, AZI2, ZCWPW2, ENSG00000283563, RBMS3, RBMS3-AS3, RBMS3-AS1, CMTM7, ENSG00000284669, VIPR1, ENSG00000232354, SNRK, AC104304.3, NBEAL2, ENSG00000280173, SMARCC1, MAP4, ZNF589, PFKFB4,
PRKAR2A, PRKAR2A-AS1, NDUFAF3, DALRD3, MIR425, MIR191, CCDC71, MON1A, MIR5787, HEMK1, MAPKAPK3, TLR9, WDR82, ENSG00000243696, MIR8064, PRKCD, AC097015.1, CCDC66, FLNB, FHIT, THOC7, ATXN7, UBA3, ROBO1, CGGBP1,
ZNF654, LOC128031834, C3orf38, NSUN3, DHFR2, TBC1D23, AC129803.1, NFKBIZ, CBLB, ENSG00000288848, IFT57, TAGLN3, GCSAM, TBILA, NEPRO-AS1, SIDT1, TIGIT, ENSG00000243276, ARHGAP31-AS1, PLA1A, ILDR1, FAM162A, MIX23, SLC49A4, HSPBAP1,
SEC22A, RNU6-230P, SLC12A8, ALDH1L1-AS2, AC108673.2, HMCES, AC137695.3, ATP2C1, ENSG00000213264, SLC35G2, PIK3CB, RBP1, RNF13, PFN2, P2RY12, MME, NMD3, SEC62, FHL1P1, SKIL, FNDC3B, KCNMB3, FXR1, GPS2P2, ST6GAL1,
FGF12-AS2, ENSG00000232874, ENSG00000289385, TNK2, PCYT1A, PIGX, CEP19, NCBP2-AS1, MELTF-AS1, DLG1, AC139887.1, PCGF3-AS1, CTBP1, CTBP1-DT, ENSG00000249673, HTT, DOK7, MSX1, CFAP184-OT1, SH3TC1, ACOX3, TRMT44, SLC2A9-AS1, HS3ST1, CPEB2-DT,
ZBED11, ENSG00000288606, CD38, QDPR, RBPJ, TBC1D1, TLR1, AC108471.3, AC095057.4, RHOH, LINC02265, RBM47, NSUN7, ENSG00000287182, TEC, LOC100506444, GRSF1, PPEF2, SCARB2, FAM47E, CNOT6L, AC092542.1, ANTXR2, RASGEF1B, ENSG00000250403,
SLC39A8, CXXC4-AS1, HADH, ENSG00000288913, ENSG00000288685, NEUROG2, ANK2, CAMK2D, ARSJ, METTL14, METTL14-DT, USP53, ENSG00000178636, ANXA5, LINC01091, NOCT, NDUFC1, NAA15, GAB1, HHIP-AS1, LSM6, EDNRA, TMEM184C, ENSG00000251298, TRIM2,
GUCY1A1, GUCY1B1, RAPGEF2, FAM218A, DDX60, ENSG00000248249, GPM6A, MARK2P4, CDKN2AIP, LINC02363, ENSG00000271538, ENSG00000289139, DAP, DAP-DT, RNU6-429P, FBXL7, BASP1-AS1, ENSG00000248693, PURPL, PDZD2, ZFR, AMACR, ENSG00000289791, PRLR, RICTOR,
ENSG00000289196, TMEM267, AC114956.3, PARP8, ENSG00000289056, CDC20B, MIR449C, GPBP1, ENSG00000289152, PDE4D, DEPDC1B, MAST4, ENSG00000248884, AC010273.2, BTF3, ENSG00000272525, ARHGEF28, HEXB, IQGAP2, ENSG00000248794, SSBP2, ENSG00000249664, MEF2C, ENSG00000251361, RHOBTB3,
AC008840.1, ELL2, AC104123.1, PCSK1, ERAP2, ST8SIA4, ENSG00000289912, ATG12, AP3S1, ENSG00000239528, CEP120, ENSG00000290020, RAPGEF6, SLC22A4, IRF1, IL4, SOWAHA, JADE2, HNRNPA0, ENSG00000280987, SNHG4, MZB1, IK, NDUFA2, MIR3655,
ARHGAP26, NR3C1, LARS1, ENSG00000249669, RNU6-588P, PPARGC1B, SYNPO-AS2, TNIP1, ANXA6, AC008641.1, CCDC69, G3BP1, ATOX1, ADAM19, MIR3142HG, PANK3, LCP2, LINC01366, ERGIC1, NSD1, GRK6, PRR7, ENSG00000246334, DOK3, CLK4,
SQSTM1, ZFP62, LINC01962, ENSG00000250900, DUSP22, ENSG00000287265, AL357054.4, NQO2, NQO2-AS1, CDYL, LY86, AL158817.1, BLOC1S5, BLOC1S5-TXNDC5, AL022724.3, DTNBP1, KIF13A, ALDH5A1, RIPOR2, LOC105374981, ENSG00000216331, H2BC9, H3C7, LOC100131289, H2BC14,
HMGA1, MIR6835, MAPK13, CDKN1A, DINOL, FGD2, ZFAND3, FOXP4, FOXP4-AS1, USP49, RPL7L1, ZNF318, POLR1C, MAD2L1BP, GTPBP2, LOC124901321, SLC29A1, RUNX2, IL17F, COL21A1, PHF3, OGFRL1, LOC124901355, NDUFAF4, TSTD3P
